Gene list: Prostate cancer
Species: Homo sapiens
Database: Harmonizome dataset GWAS Catalog SNP-Phenotype Associations
Description: A male reproductive organ cancer that is located_in the prostate. (Human Disease Ontology, DOID_10283)
Link: https://www.ebi.ac.uk/gwas/search?query=Prostate cancer
Set type: phenotype
Association: gene-phenotype associations by manual GWAS curation
Measurement: genetic association by data aggregation from genome-wide association and other genetic association studies

Genes (49):
PRNCR1, MSMB, KLK3, TERT, ITGA6, CASC8, HNF1B, RGS17, IRX4-DT, CASC17, ZGPAT, PDLIM5, VPS53, FERMT2, LOC101929491, SIDT1, AFM, PCAT19, RFX6, MMP7, MDM4, EBF2, SHROOM2, EEFSEC, RAD51B,
TRIM8, SLC22A3, LMTK2, NOTCH4, FARP2, LINC00506, ARMC2, EHBP1, KCNN3, THADA, ZBTB38, GRHL1, CCHCR1, FGF10, MLPH, FOXP4, LDAH, CTBP2, TNRC6B, JAZF1, CTDSPL, HAPLN1, PKHD1, BIK
